Organism: Candida albicans SC5314
Source: Candida Genome Database phenotype annotations

Genes whose perturbation gives this phenotype (2):
- RSR1 (Ras family GTPase): overexpression, homozygous diploid, classical genetics, rescues the null mutant for increased cell size PMID:33051364
- ICE2: null, homozygous diploid, classical genetics PMID:38276033

Phenotype: cell size: normal
The size of the cell.
